Gene set: increased classified tumor incidence
Species: Mus musculus (genes given as human orthologs)
Database: Harmonizome dataset MPO Gene-Phenotype Associations
Description: greater than the expected number of tumors with a specific classification type in a given population in a given time period (Mammalian Phenotype Ontology, MP_0010273)
Link: http://www.informatics.jax.org/searches/Phat.cgi?id=MP:0010273
Set type: phenotype
Association: gene-phenotype associations from phenotyping studies of knockout mice
Measurement: association by various assays depending on phenotype

Genes (305):
SMARCB1, NR1H4, MAPKAPK5, PINX1, NKX2-8, TP73, MDM2, TNFRSF13B, TP53BP1, CXCR6, FOXM1, CHUK, XPA, ENTPD5, HACE1, APC, NUDT1, PTPRT, TLR2, TCF7, FZR1, SIRT2, HMGA1, CREBBP, ETV6,
ACP3, ABCB4, IFNG, FASLG, MLH1, GPX7, STK4, DCLRE1A, CDK11A, B3GNT6, RAD50, XPC, ARID4A, SUV39H2, HELQ, LIG1, KRT9, PMS2, ATP2C1, MCM8, DGKD, FOXN1, EGR1, CHD2, MZF1,
PRKCA, HPRT1, HIC1, TNFRSF1A, RB1, A4GNT, DND1, BECN1, CERS2, SMURF2, F3, GNAI2, HR, PPP2R1A, SAV1, SMG1, PRKCH, TMPRSS11D, MOS, POLH, TCF3, SFN, CBX7, DRD2, FHIT,
PTCH1, BMF, IQGAP2, LTBP4, AURKA, BLM, BHLHA15, BAD, CUL9, FOXO3, TIAM1, USP44, IRF1, WWOX, MET, CYTIP, DNAI7, DOK2, BUB1B, MSH2, SIPA1, BIN3, EXO1, LIG4, XRCC6,
HIVEP3, DOK3, MEN1, MUS81, PRL, H2AX, ESR2, TET2, POMC, SMAD3, AMHR2, RNF8, ATP11C, BLNK, TRIM62, UIMC1, IGHM, PAQR3, FPR2, GTF2IRD1, NBN, ACTB, SKI, MAD2L1, CTSG,
CDK5RAP2, INPP5D, SMAP1, PLK1, IL6ST, KLF10, TUSC2, PRDM2, FAH, CDX2, KRT14, COP1, FLCN, SOD2, SMAD9, IKZF1, MCM2, MC4R, MSH6, CEBPA, KITLG, FLI1, MTF1, TSC1, NDRG1,
TFF1, WIF1, ANXA7, RASSF1, OGG1, MSMB, UACA, NF1, SPTBN1, MCM4, MIF, IRF8, NF2, AURKB, BUB1, TP53INP1, MMP8, PLK3, ALOX15, TGFB1, CABLES1, DKC1, FEN1, PRDX1, LATS1,
RUNX1, PPARD, FLT3, CDKN2C, PRKDC, NOTCH1, NCOA3, PRKAR1A, ATAD5, EEF1E1, TXNIP, MCM9, BRCA1, RINT1, CHFR, ATM, TES, MAD1L1, CDKN1B, SPI1, CDKN1A, SAMD9L, CDKN2A, SCRIB, DDB2,
FBXO4, STAG1, DOK1, MGMT, APEX1, ASXL1, SUV39H1, TRIM24, AIP, TPX2, POLE, IL10, TGFBI, THRB, TNFRSF1B, PRLR, NME1, MSH3, HRAS, DCC, CDC20, ERRFI1, MYC, E2F1, TSC2,
SOAT1, NUAK2, GRM1, SSBP2, FSHR, AHR, POLD1, BHMT, SKIL, GNMT, RBBP8, ACOX1, TOM1L2, PDCD4, MYH14, UNG, MIR122, CDKN2B, TP53BP2, LZTS1, GON4L, HMGN1, PAX6, GSTP1, GPRC5A,
LMO7, BRAF, PER2, CTNNB1, TP53, ING2, MTSS1, TP63, RC3H1, ZEB1, RET, STK11, CCNDBP1, CD34, MTUS1, IL12RB2, KIT, FANCD2, SMAD4, RIGI, RGPD1, AIRE, BCL2, ROBO1, ING1,
POLG, HTATIP2, RASSF5, NCOA5, PML, HCK, RPA1, TTC7A, PKD1, ATP2A2, TERC, KMT2A, BRCA2, SRPX, IKZF3, RECQL4, VHL, PTEN, SLC29A3, BTG3, DNA2, PRF1, MUC2, TNK1, PSMB9,
KRAS, EPM2A, CYLD, EAF2, S100A4
